Organism: Rattus norvegicus
Source: Gene Ontology annotations
Aspect: cellular component
Evidence codes: IBA biological aspect of ancestor; IEA electronic annotation; ISO sequence orthology; TAS traceable author statement

Genes annotated directly (4):
- Uso1: is active in, IBA | located in, TAS
- Sec22b (SEC22 homolog B, vesicle trafficking protein): is active in, IBA | located in, ISO
- Sec23a (SEC23 A, COPII component): located in, IEA; ISO
- Slc30a5 (solute carrier family 30 member 5): located in, IEA; ISO

Genes annotated directly: located in, IEA (17):
Pdcd6, Pef1, Scap, Sec13, Sec23b, Sec23ip, Sec24a, Sec24b, Sec24c, Sec24d, Sec31a, Sec31b, Srebf1, Srebf2, Stx17, Tmed7, Vma21

Genes annotated directly: is active in, IBA (5):
Sec16a, Vti1b, Gosr2, Vti1a, Sec16b

Further genes annotated to more specific terms (4):
Cideb, Klhl12, Sar1a, Sar1b

GO term: ER to Golgi transport vesicle membrane
The lipid bilayer surrounding a vesicle transporting substances from the endoplasmic reticulum to the Golgi.
Identifier: GO:0012507
Synonyms: COPII coated vesicle membrane; endoplasmic reticulum to Golgi transport vesicle membrane; endoplasmic reticulum-Golgi transport vesicle membrane; ER to Golgi constitutive secretory pathway transport vesicle membrane; ER-Golgi transport vesicle membrane
Parent terms: is a transport vesicle membrane; is a coated vesicle membrane; part of COPII-coated ER to Golgi transport vesicle
Child terms with annotated genes: COPII vesicle coat (14)
